microRNA set: NONMMUG027081
Species: Mus musculus
Database: miEAA, NPInter precursor

microRNAs (1):
mmu-mir-34a
